myosin filament
Drosophila melanogaster, Gene Ontology annotations

A supramolecular fiber containing myosin heavy chains, plus associated light chains and other proteins, in which the myosin heavy chains are arranged into a filament.

Identifier: GO:0032982
Parent terms: is a supramolecular fiber
Child terms with annotated genes: striated muscle myosin thick filament (5)
Aspect: cellular component
Evidence codes: IBA biological aspect of ancestor

Genes annotated directly: is active in, IBA (4):
lva, Mhc, Mhcl, zip

Further genes annotated to more specific terms (4):
fln sls Mf Prm
